Organism: Homo sapiens
Source: DisGeNET, all sources
Class: Finding

Score 0.1 to 0.3 (8):
EDN1, GNAI3, PLCB4, ERLIN2, VPS13A, ATP13A2, ALS2, FRAS1

Disease: Difficulty in tongue movements
UMLS: C1853406
